Organism: Xenopus laevis
Source: Gene Ontology annotations
Aspect: biological process
Evidence codes: IEA electronic annotation; ISS sequence or structural similarity

Genes annotated directly (5):
- miga1.L (mitoguardin 1 L homeolog): acts upstream of or within, IEA; ISS
- miga2.L (mitoguardin 2 L homeolog): acts upstream of or within, IEA; ISS
- nme3.L (NME/NM23 nucleoside diphosphate kinase 3 L homeolog): acts upstream of or within, ISS
- nme3.S (NME/NM23 nucleoside diphosphate kinase 3 S homeolog): acts upstream of or within, ISS
- pld6.S (phospholipase D family member 6 S homeolog): acts upstream of or within, ISS

Genes annotated directly: acts upstream of or within, IEA (6):
miga2.S, mfn1.L, mfn2.L, mfn2.S, mfn1.S, rcc1l.L

GO term: mitochondrial fusion
Merging of two or more mitochondria within a cell to form a single compartment.
Identifier: GO:0008053
Synonyms: mitochondrion fusion
Parent terms: is a mitochondrion organization; is a organelle fusion
Child terms with annotated genes: mitochondrial outer membrane fusion (2)
